Organism: Homo sapiens
Source: ChEA3, GTEx co-expression library
Content: the 300 genes whose expression follows the factor's most closely across GTEx samples

Co-expressed genes (300):
ZNF607, CEP70, PRPF40B, CDKL2, EPHA6, AKAP1, C19orf44, SPECC1L, BCL9, ZBTB26, MAMDC2-AS1, IFTAP, UBXN10, MTNAP1, ASXL3, KLHL23, CCDC121, ZNF135, EXD2, IFT38, ZNF471, C22orf23, ZNF846, PIP5K1C, PWRN3,
SH3BP2, BAZ2B, MACROH2A2, DENND2B, DRC4, DYNC2I1, ZNF233, LINC00865, ADPGK, ZNF599, SCMH1, STK33, EIF4ENIF1, JMY, MROH7, ZNF728, QRICH2, AP4M1, CCDC9B, ZNF415, IFT172, RMND5B, ZNF793, RHBDF2, KIAA0753,
MYO9A, ZBTB4, STK17B, POLR1HASP, MATCAP2, MORN5, FXYD5, SPATA7, UPF3A, MLLT10, PCM1, ZNF677, CACNA1H, DGCR8, ZSCAN29, ALMS1, PWRN1, RNF38, BBS1, NINL, SAE1, TTC28-AS1, CRAMP1, SPACA9, ZNF433,
INTS11, CCDC180, ZC3H14, PTDSS2, SPATA20, CD99P1, CFAP298, MGA, HERC2, HIRIP3, IFT22, IFNGR2, PGM5, CCDC91, ANKAR, UNC93B1, CEP104, ROCK1P1, APTR, LINC01798, IFT54, PPP1R13B, SPMIP8, KPNA5, BRD8,
IFT81, ZNF676, SH3KBP1, ZNF177, DPF2, ARHGDIA, TTC23, PHC1, ENOX1, KAT6B, PLEKHO1, SELENOV, LINC01289, GPR135, STK36, BEND7, CBY3, CPAP, ZSCAN9, TMEM8B, PARP6, IRAK1BP1, OBSL1, ZNF709, SYNE3,
CLHC1, SNAPC3, ZNF610, IFT88, GRIK5, C8orf88, IFT140, LINC01539, GKAP1, COPRS, KLHDC9, STPG1, KMT5B, WDR48, IFT74, OSBPL8, USP44, PHF1, CCSER2, CHRM3, SYNM, ZNF780B, CHRNB4, DNALI1, CLOCK,
HEATR4, IFNGR1, REEP1, CTAGE7P, MTOR, ZIM2, GRK4, ZNF248, GLIPR1L2, ZNF555, DLG1-AS1, MROH8, CEP162, TTLL5, ZCCHC14, CIBAR1, HSPA2, FAM161A, PDCD7, GFOD3P, RENBP, DCAF5, CYTOR, ARPC1B, IQUB,
SH3BGRL3, SLMAP, ZDHHC24, ARPC4, ZNF546, RNF126P1, TDRD6, RANBP3, ADAP2, SUSD1, SMAD9, SBF1, JHY, C20orf96, PPP1R12C, KLF17, NLRC5, GNB2, MFF, PACRGL, FAHD2B, CUL1, HOMEZ, LINC01082, CCDC110,
FAM229B, BAX, MAGI3, SLC2A8, FZD7, DYRK4, TSC2, SPATA25, MTERF2, DHX30, TSPYL5, TTBK2, GPR156, SPINDOC, AARSD1, AK9, FBF1, CBY1, PDZD9, MCUB, LIPI, OSCP1, CDKL3, KIZ, TANK,
FABP5P3, TRIM28, ZNF165, ZC2HC1C, MICAL3, ALKBH3-AS1, VTI1A, PIH1D2, TP53TG5, EFCAB6, ZNF829, CCDC136, TOR1A, ULK2, GPR21, DYNLT2, ZFP2, TP53TG3D, TEX56P, MYLK, FOXP2, ZNF727, ELF4, CLIC1, GTF2F1,
THAP9, CEBPB, KLHL10, IFNAR2, PRC1-AS1, RNF113A, ABCA17P, ZNF302, PRUNE2, LASP1, BAHD1, RBFOX2, TRIM68, LINC01878, SCAND3, RANBP17, EDEM2, MEX3B, ZMYND11, PBX1, COX20, AKNAD1, CFAP36, CASP4, SUGP2,
IFI16, PSMB8, POMT1, FBXW10, RASA3, ERICH1, ZNF569, SOHLH2, CIMIP2C, LCA5L, ZNF181, BTG1, COIL, IBA57-DT, FBXW5, KIZ-AS1, NRAV, LINC02395, BSN-DT, KLHDC2, FUZ, RSPH6A, ANKS6, CTSC, RNF150

Transcription factor: ZSCAN31 (zinc finger and SCAN domain containing 31)
